Transcription factor: che-1 (C2H2-type domain-containing protein;Transcription factor che-1) (part 2 of 3)
Species: Caenorhabditis elegans
Database: TF2DNA, genes with a predicted binding site upstream

Predicted targets, continued:
F47C12.1, F47C12.8, F47D12.6, F47D12.7, F47D12.9, F47D2.11, F47E1.1, F47E1.17, F47E1.5, F47G3.4, F47G9.4, F48B9.1, F48B9.8, F48C1.11, F48C1.3, F48C1.8, F48C5.2, F48D6.4, F48E3.2, F48E3.6, F48E3.9, F48E8.2, F48E8.4, F48E8.8, F48F7.5,
F48G7.5, F48G7.7, F49A5.10, F49B2.3, F49C12.11, F49C12.15, F49C12.6, F49C12.7, F49C5.10, F49C5.11, F49C5.12, F49C5.5, F49C5.9, F49D11.7, F49E11.8, F49E12.8, F49F1.10, F49F1.8, F49H6.5, F52A8.1, F52B11.5, F52C6.12, F52C6.13, F52C6.14, F52C6.2,
F52C6.3, F52D10.4, F52E1.14, F52E1.17, F52E1.3, F52E1.5, F52E4.5, F52G2.3, F52G3.1, F52H2.15, F52H2.5, F53A2.1, F53A2.3, F53A2.9, F53A3.1, F53A9.1, F53A9.3, F53B1.9, F53B3.3, F53B7.4, F53C3.1, F53C3.11, F53C3.7, F53C3.8, F53E10.3,
F53E4.2, F53F1.4, F53F4.11, F53F4.12, F53F4.15, F53F8.3, F53F8.5, F53G12.13, F53G12.4, F53G12.9, F53G2.1, F53H1.4, F53H2.3, F53H4.3, F53H8.3, F54A3.6, F54B11.5, F54B11.7, F54B8.4, F54C1.1, F54C1.6, F54C8.1, F54C8.6, F54C9.9, F54D1.1,
F54D1.6, F54D10.4, F54D11.3, F54D11.4, F54D12.2, F54D12.4, F54D12.8, F54E2.1, F54E2.2, F54E2.5, F54E4.2, F54E4.3, F54E4.4, F54E7.6, F54F11.1, F54F12.1, F54F2.9, F54F7.3, F54F7.6, F54G2.1, F54G2.2, F54H12.5, F54H5.2, F54H5.3, F55A11.1,
F55A11.7, F55A11.8, F55A3.2, F55A3.6, F55A4.4, F55A4.7, F55B11.2, F55B11.4, F55B12.10, F55C10.5, F55C12.2, F55C12.4, F55C7.2, F55C9.15, F55C9.3, F55C9.5, F55D10.4, F55D12.2, F55F1.2, F55F10.3, F55F8.8, F55G1.6, F55G1.7, F55G11.2, F55G11.7,
F55G7.3, F55G7.4, F55H12.2, F55H12.3, F55H2.5, F56A11.5, F56A11.7, F56A4.10, F56A4.3, F56A4.4, F56A4.5, F56A8.9, F56B3.3, F56B3.4, F56B3.9, F56B6.6, F56C11.3, F56C3.10, F56C3.4, F56C3.8, F56C4.2, F56C4.4, F56C9.3, F56C9.6, F56D2.2,
F56D2.5, F56D3.1, F56D5.3, F56D6.11, F56D6.12, F56D6.13, F56D6.9, F56F10.2, F56F11.1, F56F11.4, F56F4.3, F56G4.7, F56H1.3, F56H11.2, F56H6.7, F56H6.9, F56H9.6, F57A8.6, F57B1.6, F57B1.8, F57B7.2, F57B9.8, F57C12.2, F57C2.4, F57C7.4,
F57F4.2, F57G12.2, F57H12.5, F58A3.4, F58A4.1, F58B3.4, F58B4.2, F58B4.7, F58D12.1, F58D12.3, F58D5.2, F58D5.8, F58E6.11, F58F12.2, F58F12.3, F58F6.3, F58F6.5, F58F6.6, F58F9.1, F58G1.13, F58G1.2, F58G1.7, F58G1.9, F58G11.4, F58G6.7,
F58H1.2, F58H1.5, F58H1.6, F58H1.8, F59A1.12, F59A2.2, F59A3.10, F59A6.12, F59A6.4, F59A7.2, F59A7.5, F59B10.2, F59B2.8, F59B8.1, F59C6.12, F59C6.16, F59C6.3, F59D12.2, F59D12.3, F59D6.1, F59E11.7, F59E12.1, F59E12.3, F59F3.6, F59F5.4,
F59F5.7, F59G1.4, F59H6.14, F59H6.2, faah-1, fah-1, famh-136, famp-1, far-2, far-3, far-6, far-7, fard-1, fars-1, fars-2, fat-4, fat-5, fath-1, fau-1, fax-1, faxc-1, fbl-1, fbp-1, fbxa-107, fbxa-11,
fbxa-112, fbxa-113, fbxa-114, fbxa-118, fbxa-120, fbxa-125, fbxa-133, fbxa-135, fbxa-137, fbxa-139, fbxa-140, fbxa-147, fbxa-148, fbxa-151, fbxa-153, fbxa-154, fbxa-158, fbxa-162, fbxa-167, fbxa-168, fbxa-169, fbxa-170, fbxa-18, fbxa-181, fbxa-182,
fbxa-192, fbxa-196, fbxa-197, fbxa-199, fbxa-200, fbxa-208, fbxa-209, fbxa-215, fbxa-22, fbxa-221, fbxa-26, fbxa-27, fbxa-3, fbxa-48, fbxa-54, fbxa-58, fbxa-65, fbxa-66, fbxa-67, fbxa-69, fbxa-71, fbxa-72, fbxa-73, fbxa-76, fbxa-77,
fbxa-79, fbxa-81, fbxa-82, fbxa-84, fbxa-85, fbxa-88, fbxa-94, fbxa-95, fbxa-96, fbxa-99, fbxb-101, fbxb-102, fbxb-107, fbxb-11, fbxb-114, fbxb-115, fbxb-116, fbxb-19, fbxb-20, fbxb-45, fbxb-46, fbxb-48, fbxb-50, fbxb-55, fbxb-6,
fbxb-65, fbxb-68, fbxb-72, fbxb-80, fbxb-81, fbxb-82, fbxb-83, fbxb-84, fbxb-85, fbxb-87, fbxb-9, fbxb-92, fbxb-97, fbxc-1, fbxc-15, fbxc-17, fbxc-19, fbxc-2, fbxc-20, fbxc-28, fbxc-3, fbxc-30, fbxc-31, fbxc-36, fbxc-39,
fbxc-4, fbxc-40, fbxc-43, fbxc-45, fbxc-47, fbxc-5, fbxc-50, fbxc-52, fbxc-53, fbxc-7, fbxl-3, fbxo-11.2, fcho-1, fcmt-1, fcp-1, fdr-1, fdx-2, fem-2, fem-3, fer-1, fhip-1, fib-1, fic-1, fil-2, fip-2,
fip-3, fip-4, fip-5, fipr-1, fipr-14, fipr-15, fipr-17, fipr-18, fipr-19, fipr-2, fipr-20, fipr-22, fipr-24, fitm-2, fkb-1, fkb-5, fkh-5, fkh-7, fkh-8, fkh-9, fli-1, flp-1, flp-11, flp-16, flp-17,
flp-18, flp-20, flp-23, flp-26, flp-28, flp-3, flp-32, flp-33, flp-4, flp-9, flwr-1, fmo-1, fmo-4, fmo-5, fntb-1, fog-1, fog-2, folr-1, folt-1, fpn-1.1, frg-1, frl-1, frm-1, frm-10, frm-4,
frm-5.2, frpr-1, frpr-11, frpr-14, frpr-16, frpr-19, frpr-6, fsn-1, ftn-1, ftr-1, ftt-2, fubl-1, fubl-2, fubl-3, fum-1, fut-1, fut-3, fut-6, fzy-1, gab-1, gad-1, gad-2, gadr-4, gakh-1, gana-1,
gap-2, gar-1, gar-3, gars-1, gas-1, gasr-8, gba-1, gba-4, gbas-1, gcc-2, gck-1, gck-4, gcp-2.2, gcsh-1, gcst-1, gcy-1, gcy-12, gcy-14, gcy-17, gcy-18, gcy-19, gcy-20, gcy-22, gcy-3, gcy-31,
gcy-5, gcy-6, gcy-7, gda-2, gdh-1, gegf-1, gei-13, gei-17, gei-18, gei-3, ges-1, gex-2, gex-5, gfat-1, gfat-2, gfi-2, gfl-1, gid-2, gid-8, gip-2, gipc-1, gipc-2, git-1, gla-3, glam-2,
glam-5, glb-10, glb-13, glb-2, glb-20, glb-22, glb-24, glb-25, glb-26, glb-28, glb-30, glb-5, glb-6, glb-8, glb-9, glc-2, glc-3, glct-1, glct-2, glct-5, gld-3, gldc-1, gldi-1, gldi-10, gldi-11,
gldi-3, gldi-7, gldi-9, glel-1, glf-1, glh-1, glh-3, gln-6, glr-2, glr-4, glr-7, glr-8, glrx-5, gls-1, glt-3, glt-5, gly-12, gly-16, gly-17, gly-21, gly-7, gly-8, gmap-2, gmap-3, gmeb-3,
gnrr-1, gnrr-4, gogo-1, golg-4, golg-5, gon-1, gop-1, gop-3, gopc-1, got-1.1, got-1.2, gpa-1, gpa-10, gpa-12, gpa-15, gpa-16, gpa-3, gpa-4, gpa-7, gpaa-1, gpap-1, gpb-1, gpb-2, gpc-1, gpcp-2,
gpd-2, gpd-4, gpi-1, gpla-1, gpx-7, grd-14, grd-15, grd-8, grd-9, grdn-1, grk-1, grl-10, grl-13, grl-14, grl-15, grl-16, grl-2, grl-21, grl-23, grl-29, grl-5, grl-9, grld-1, gro-1, grsp-3,
gsa-1, gsk-3, gsox-1, gsp-1, gsp-3, gsp-4, gst-10, gst-11, gst-12, gst-16, gst-19, gst-26, gst-27, gst-28, gst-3, gst-30, gst-31, gst-33, gst-34, gst-35, gst-38, gst-39, gst-4, gst-43, gst-6,
gst-9, gstk-1, gtbp-1, gtf-2A2, gtf-2E2, gtf-2F1, gtf-2F2, gtf-2H2C, gtf-2H3, gtf-2H4, gtl-2, gtnt-11, gtnt-13, gtnt-15, gtnt-20, gtnt-22, gtnt-23, gtnt-25, gtnt-26, gtnt-27, gtnt-29, gtnt-3, gtnt-36, gtnt-37, gtnt-4,
gtnt-40, gtnt-41, gtnt-43, gtnt-47, gtnt-53, gtr-1, gtsf-1, gur-4, gyg-2, H01G02.1, H03E18.2, H04D03.2, H04M03.11, H04M03.12, H05L14.1, H05L14.2, H06H21.8, H06I04.6, H09F14.1, H10D12.2, H10E21.1, H10E21.4, H11E01.2, H12D21.11, H12D21.3,
H12D21.6, H12D21.9, H12I13.1, H12I13.3, H12I13.5, H12I19.116, H14A12.3, H14E04.2, H16D19.3, H18N23.2, H20E11.3, H20J04.1, H20J04.4, H20J04.7, H23N18.5, H25P19.1, H28G03.3, H31B20.1, H32K16.2, H35B03.1, H35N09.1, H37A05.2, H38K22.4, H38K22.7, H42K12.3,
H43E16.1, haao-1, hacd-1, hadb-1, haf-7, haf-8, haf-9, ham-2, hap-1, haps-1, hars-1, hasp-2, hbs-1, hch-1, hcp-2, hcp-4, hda-6, hdl-1, hdl-2, hecd-1, hecw-1, hel-1, hen-1, hex-2, hex-3,
hgap-2, hhat-2, hic-1, hil-7, him-1, him-10, him-19, him-6, hinf-1, hint-1, his-1, his-11, his-13, his-16, his-18, his-25, his-28, his-31, his-38, his-40, his-45, his-46, his-5, his-50, his-54,
his-55, his-56, his-60, his-63, his-64, his-67, his-68, his-69, his-73, his-9, hizr-1, hlb-1, hlh-1, hlh-10, hlh-2, hlh-28, hlh-4, hlh-8, hmg-1.1, hmg-3, hmg-4, hmg-5, hmgr-1, hmgs-1, hmit-1.2,
hmp-2, homt-1, hosl-1, hot-1, hot-4, hot-6, hot-7, hot-9, hpa-1, hphd-1, hpo-12, hpo-19, hpo-2, hpo-28, hpo-29, hpo-30, hpo-32, hpo-36, hpo-38, hpr-17, hpx-2, hrde-1, hrde-2, hrde-4, hrdl-1,
hrg-1, hrg-10, hrg-11.4, hrg-14, hrpf-2, hrpk-1, hrpk-2, hrpl-1, hrpr-1, hrpu-2, hsd-2, hsf-2, hsp-110, hsp-12.1, hsp-12.2, hsp-12.3, hsp-16.2, hsp-16.41, hsp-17, hsp-25, hsp-3, hsp-4, hsp-43, hsp-60, hsp-75,
hsp-90, hsr-9, hst-3.1, hst-6, htp-1, htp-2, htt-1, hum-1, hum-2, hut-1, hxk-2, hzl-1, icd-1, icp-1, ida-1, idhb-1, idi-1, idpa-1, idpa-2, idpa-3, idpb-2, idpb-4, idpc-1, idpc-2, idpc-3,
idpp-1, idpp-10, idpp-11, idpp-12, idpp-16, idpp-2, idpp-3, idpp-6, idpp-8, ifa-1, ifas-1, ifas-2, ifbp-1, ifd-2, ife-1, ife-2, ife-4, ifg-1, ifp-1, ift-43, ift-81, ify-1, igcm-3, igeg-1, iglr-3,
ikke-1, ilc-17.1, ilcr-1, ilcr-2, ilys-3, ilys-5, ima-1, ima-2, ima-3, imb-1, immt-1, immt-2, imp-1, imp-2, imp-3, inf-1, inft-2, ing-3, inos-1, inpp-5K, ins-1, ins-11, ins-13, ins-14, ins-17,
ins-19, ins-20, ins-22, ins-25, ins-27, ins-31, ins-33, ins-37, ins-39, ins-7, inso-1, ints-1, ints-2, ints-3, ints-4, ints-5, ints-7, ints-8, inx-1, inx-10, inx-11, inx-18, inx-2, inx-3, inx-5,
inx-6, inx-7, ipla-1, ipla-7, ipp-5, irg-5, irg-8, irk-1, irk-3, irld-1, irld-10, irld-11, irld-13, irld-14, irld-16, irld-23, irld-24, irld-28, irld-29, irld-3, irld-35, irld-41, irld-43, irld-50, irld-53,
irld-56, irld-62, irld-67, irx-1, isp-1, ist-1, istr-1, isy-1, itm-2, itr-1, itsn-1, ivph-3, JC8.16, JC8.7, jip-1, jmjc-1, jmjd-1.2, jmjd-3.2, jmjd-3.3, jmjd-4, jtr-1, jud-4, jun-1, K01A11.3, K01A6.4,
K01A6.5, K01B6.4, K01C8.2, K01D12.1, K01D12.8, K02A2.1, K02B12.6, K02D3.2, K02E11.11, K02E11.3, K02E11.7, K02E2.11, K02E7.10, K02E7.12, K02E7.7, K02F2.5, K02F3.2, K02F6.1, K02F6.3, K02G10.15, K02H11.9, K03A11.1, K03A11.6, K03B8.11, K03B8.14,
K03B8.6, K03B8.8, K03D3.14, K03D3.5, K03D7.8, K03H1.13, K03H9.3, K04A8.10, K04A8.2, K04A8.3, K04B12.2, K04C1.5, K04C2.2, K04C2.3, K04C2.5, K04F1.1, K04F10.1, K04F10.2, K04F10.3, K04G11.1, K04G2.10, K04G2.7, K04H8.2, K04H8.3, K05C4.4,
K05D4.9, K05F1.10, K05F1.8, K05G3.2, K06A1.2, K06A4.10, K06A4.2, K06A4.6, K06A4.7, K06B4.3, K06B4.4, K06B9.4, K06C4.7, K06H6.2, K06H6.6, K07A1.1, K07A1.13, K07A1.5, K07A12.5, K07A12.8, K07A3.3, K07B1.4, K07C11.8, K07C5.13, K07C5.3,
K07E12.2, K07E8.7, K07F5.12, K07F5.16, K07F5.17, K07F5.8, K07G6.1, K07H8.8, K08B4.7, K08B5.1, K08B5.2, K08C7.4, K08C9.5, K08C9.6, K08C9.9, K08D10.11, K08D10.13, K08D10.14, K08D12.3, K08D12.8, K08D8.1, K08D8.11, K08D8.2, K08D8.3, K08D8.4,
K08D9.4, K08E4.3, K08E4.8, K08E5.6, K08E7.4, K08E7.6, K08F4.3, K08F9.4, K09B11.4, K09B3.1, K09C4.10, K09C4.2, K09C4.6, K09C6.1, K09C6.2, K09C6.6, K09C8.2, K09C8.7, K09C8.9, K09D9.1, K09D9.11, K09D9.12, K09D9.3, K09D9.9, K09E2.1,
K09E3.2, K09E3.4, K09E3.7, K09E4.1, K09F6.10, K09F6.3, K09F6.6, K09G1.3, K09H11.10, K09H11.11, K09H11.9, K10B3.1, K10B3.5, K10B4.1, K10B4.3, K10C3.4, K10C8.4, K10D11.3, K10D2.5, K10D3.6, K10D6.3, K10G4.5, K10G6.9, K10G9.2, K10H10.10,
K10H10.12, K10H10.4, K10H10.7, K11C4.2, K11D12.11, K11D12.6, K11D12.7, K11D2.1, K11D2.4, K11E8.7, K11G12.6, K11G9.5, K11H12.1, K11H12.11, K11H12.7, K11H3.4, K12B6.4, K12B6.9, K12C11.5, K12C11.7, K12D12.5, K12H4.5, K12H4.7, K12H6.8, kat-1,
kbp-2, kbrl-1, kcc-2, kcmf-1, kcnl-2, kcnl-3, kcnl-4, kdin-1, kel-1, kel-20, kel-8, kin-1, kin-10, kin-14, kin-19, kin-2, kin-20, kin-31, kin-36, kin-5, kin-6, klp-11, klp-12, klp-4, klu-2,
kmo-1, knl-1, kpc-1, kqt-1, kri-1, ksr-1, ksr-2, kvs-1, kxd-1, lab-1, lab-2, lact-2, lact-3, lact-5, lact-6, lact-8, lad-2, lag-2, lam-1, lam-3, larp-5, lars-2, lbp-4, ldb-1, lec-11,
lec-3, lec-5, lec-7, lec-8, lec-9, leo-1, let-2, let-23, let-4, let-418, let-502, let-607, let-611, let-70, let-765, lfe-2, lfi-1, lgc-15, lgc-17, lgc-20, lgc-21, lgc-22, lgc-24, lgc-25, lgc-31,
lgc-34, lgc-36, lgc-37, lgc-39, lgc-4, lgc-48, lgc-5, lgc-52, lgc-56, lgc-58, lgc-7, lgl-1, lhfp-4, lhpp-1, lias-1, lid-1, lido-12, lido-17, lido-4, lig-4, lin-11, lin-12, lin-15A, lin-2, lin-28,
lin-31, lin-32, lin-33, lin-35, lin-39, lin-40, lin-41, lin-42, lin-44, lin-5, lin-52, lin-56, lin-59, lin-61, lin-65, lin-9, linc-1, linc-29, linc-97, lipl-2, lipl-4, lipl-5, lips-1, lips-10, lips-13,
lips-16, lips-2, lips-9, lir-2, lis-1, lite-1, lmd-1, lmd-2, lmp-2, lnkn-1, lon-2, lonp-1, lpd-2, lpd-3, lpd-7, lpd-8, lpd-9, lpl-1, lpr-1, lpr-4, lpr-5, lpr-7, lrch-1, lron-11, lron-12,
lron-14, lron-4, lron-6, lrp-2, lsm-5, lsm-6, lst-2, lsy-13, lsy-2, lsy-27, ltah-1.2, ltd-1, lurp-3, lurp-4, lury-1, lys-1, lys-10, lys-4, lys-6, M01A12.4, M01B2.12, M01B2.13, M01B2.8, M01E10.3, M01E5.2,
M01E5.3, M01F1.9, M01G12.5, M01G12.7, M01H9.2, M01H9.3, M01H9.5, M02D8.2, M02D8.7, M02G9.4, M03B6.4, M03C11.1, M03D4.4, M03F8.5, M03F8.7, M04B2.4, M04B2.7, M04C3.1, M04C7.3, M04D5.3, M04D5.4, M04D8.5, M04D8.8, M04F3.5, M05B5.3,
M05D6.2, M05D6.5, M106.2, M106.3, M106.8, M110.3, M116.1, M116.5, M117.1, M117.3, M151.3, M151.9, M153.3, M153.5, M162.5, M162.7, M163.5, M163.9, M176.10, M176.11, M176.4, M176.5, M199.134, M199.2, M199.8,
M199.9, M28.2, M28.4, M28.9, M57.2, M6.11, M6.4, M60.4, M60.7, M7.12, M70.1, M79.2, mab-20, mab-31, mab-5, madd-2, madd-3, madf-11, madf-3, madf-4, madf-6, mafr-1, mag-1, magi-1, magu-2,
magu-3, mai-1, mals-1, mam-1, mam-6, mans-4, maoc-1, maph-1.1, maph-1.3, marc-3, marc-4, marc-5, marc-6, mars-1, mask-1, mat-1, math-1, math-13, math-15, math-18, math-19, math-23, math-25, math-27, math-30,
math-31, math-33, math-34, math-38, math-39, math-40, math-42, math-43, math-46, math-7, math-9, mau-8, max-1, mbd-2, mbf-1, mbk-1, mboa-4, mboa-6, mboa-7, mca-1, mca-2, mcm-10, mcm-4, mcm-5, mcu-1,
mdf-2, mdh-2, mdl-1, mdt-18, mdt-19, mdt-20, mdt-22, mdt-26, mdt-27, mdt-28, mdt-6, mdt-8, mec-1, mec-10, mec-14, mec-15, mec-2, mec-7, mec-8, mecr-1, meg-1, meg-2, mei-2, meic-1, mekk-3,
mel-11, mel-32, mel-46, melo-2, melo-3, memb-2, men-1, mep-1, mes-2, mes-4, met-2, metl-17, mett-10, mev-1, mex-1, mff-2, mfsd-10, mfsd-8.2, mfsd-8.3, mfsd-8.5, mgl-1, mgrn-1, mics-1, micu-1, micu-3,
mif-1, mig-10, mig-13, mig-17, mig-21, mig-22, mig-23, mig-6, mihp-2, mina-1, miro-1, mis-12, miz-1, mjl-1, mks-3, mksr-1, mksr-2, mlc-2, mlc-4, mlc-7, mlck-1, mlk-1, mlp-1, mls-1, mlt-10,
mlt-11, mlt-7, mlt-9, mltn-3, mltn-4, mltn-5, mltn-9, mma-1, mmaa-1, mmad-1, mml-1, mnm-2, mnp-1, moa-2, moag-4, mob-3, mob-4, moc-3, moc-5, moc-6, mod-1, mod-5, moe-3, mog-5, molo-1,
mom-4, mop-25.1, mop-25.2, morc-1, mpk-1, mppa-1, mpst-7, mpz-4, mpz-5, mpz-6, mre-11, mrp-1, mrp-6, mrp-7, mrpl-1, mrpl-11, mrpl-17, mrpl-20, mrpl-22, mrpl-34, mrpl-36, mrpl-39, mrpl-4, mrpl-45, mrpl-46,
mrpl-48, mrpl-49, mrpl-50, mrpl-53, mrps-11, mrps-18A, mrps-22, mrps-23, mrps-24, mrps-25, mrps-27, mrps-28, mrps-35, mrps-6, mrt-1, mrt-2, msh-6, msi-1, msp-10, msp-152, msp-36, msp-50, msp-57, msp-59, msp-74,
msp-79, mspn-1, mstr-1, mtch-1, mtcl-1, mtcu-1, mtg-1, mth-1, mtig-1, mtm-3, mtm-5, mtq-2, mtr-4, mtrf-1L, mttu-1, mtx-1, mul-1, mup-2, mup-4, mus-81, mut-15, mut-7, mvk-1, mxl-1, myo-1,
myo-5, myo-6, myrf-1, myrf-2, mys-1, mys-2, mys-4, mzt-1, nadk-2, nap-1, nape-2, nas-10, nas-13, nas-15, nas-16, nas-19, nas-23, nas-25, nas-27, nas-29, nas-3, nas-31, nas-32, nas-36, nas-38,
nas-39, nas-9, nasp-1, natc-1, natc-2, natc-3, ncam-1, ncap-1, nck-1, ncl-1, ncr-1, ncs-2, ncs-4, ncs-7, ncx-4, ncx-6, ncx-7, ncx-8, ncx-9, ndab-1, ndk-1, ndua-5, ndub-11, ndub-2, ndub-3,
ndub-6, nduc-2, nduf-11, nduf-5, nduf-7, nduf-9, ndus-8, nduv-2, nduv-3, ndx-1, ndx-6, ndx-8, ndx-9, nefr-1, nekl-1, nemt-1, nep-10, nep-12, nep-16, nep-19, nep-22, nep-3, nep-4, nep-9, nex-3,
nfi-1, nfm-1, nfs-1, ngat-1, nhl-1, nhl-2, nhr-100, nhr-104, nhr-106, nhr-108, nhr-109, nhr-11, nhr-111, nhr-118, nhr-119, nhr-122, nhr-124, nhr-125, nhr-126, nhr-130, nhr-135, nhr-137, nhr-139, nhr-14, nhr-142,
nhr-143, nhr-144, nhr-149, nhr-150, nhr-154, nhr-155, nhr-157, nhr-161, nhr-162, nhr-165, nhr-166, nhr-168, nhr-17, nhr-170, nhr-179, nhr-18, nhr-180, nhr-184, nhr-187, nhr-192, nhr-196, nhr-197, nhr-198, nhr-199, nhr-2,
nhr-20, nhr-204, nhr-205, nhr-207, nhr-21, nhr-214, nhr-215, nhr-216, nhr-217, nhr-219, nhr-222, nhr-227, nhr-233, nhr-238, nhr-245, nhr-248, nhr-25, nhr-251, nhr-253, nhr-254, nhr-258, nhr-259, nhr-26, nhr-265, nhr-266,
nhr-269, nhr-271, nhr-272, nhr-274, nhr-280, nhr-283, nhr-285, nhr-286, nhr-30, nhr-31, nhr-35, nhr-4, nhr-40, nhr-43, nhr-45, nhr-47, nhr-49, nhr-52, nhr-6, nhr-61, nhr-62, nhr-66, nhr-68, nhr-69, nhr-70,
nhr-72, nhr-74, nhr-82, nhr-85, nhr-87, nhr-89, nhr-91, nhr-95, nhr-96, nhx-2, nhx-4, nhx-9, nid-1, nifk-1, nimk-1, nipa-1, nipi-3, nkat-1, nkat-3, nkb-1, nkcc-1, nlg-1, nlp-1, nlp-11, nlp-14,
nlp-18, nlp-2, nlp-20, nlp-22, nlp-29, nlp-31, nlp-40, nlp-43, nlp-45, nlp-47, nlp-48, nlp-52, nlp-55, nlp-57, nlp-58, nlp-6, nlp-60, nlp-62, nlp-64, nlp-66, nlp-68, nlp-76, nlp-78, nlp-79, nlp-82,
nlp-88, nlp-90, nlp-99, nlr-1, nmat-2, nmr-2, nmt-1, nmtn-1, nmur-1, nmur-3, nmy-1, noah-1, nob-1, noca-1, nol-10, nol-16, nol-53, nol-6, nol-9, nop-1, nos-2, npa-1, npax-2, nphp-2, npp-10,
npp-11, npp-14, npp-15, npp-16, npp-18, npp-20, npp-21, npp-27, npp-4, npp-5, npr-11, npr-15, npr-22, npr-25, npr-28, npr-29, npr-32, npr-36, npr-37, npr-40, npr-43, npr-5, npr-7, nra-1, nra-3,
nrd-1, nrde-4, nrf-5, nrf-6, nrfl-1, nrps-1, nrsn-1, nsf-1, nspa-10, nspa-2, nspa-4, nspa-5, nspa-6, nspa-7, nspa-9, nspb-10, nspb-7, nspd-1, nspd-4, nspd-8, nspe-5, nspe-7, nspf-1, nspg-11, nspg-13,
nspg-14, nspg-4, nspg-6, nspg-7.2, nspg-8, nsph-3.2, nsph-4.1, nsph-4.2, nssp-13, nssp-15, nssp-16, nssp-17, nssp-18, nssp-21, nssp-22, nssp-23, nssp-3, nssp-34, nssp-38, nssp-39, nssp-41, nssp-42, nssp-44, nssp-47, nssp-48,
nssp-5, nssp-57, nssp-59, nssp-63, nssp-67, nssp-7, nssp-72, nssp-73, nssp-77, nssp-81, nssp-84, nssp-86, nssp-87, nssp-88, nssp-91, nst-1, nstp-10, nstp-2, nstp-3, nstp-6, nstp-8, nstp-9, nsun-4, nsun-5, nsy-7,
nta-1, nth-1, ntl-11, ntl-2.1, ntl-3, ntl-9, ntp-1, nuaf-5, nuaf-7, nuc-1, nucl-1, nuo-2, nuo-3, nuo-6, nurf-1, nxnr-1, nyn-2, oac-10, oac-11, oac-12, oac-13, oac-16, oac-17, oac-19, oac-25,
oac-27, oac-28, oac-29, oac-42, oac-43, oac-48, oac-50, oac-52, oac-59, oac-8, oac-9, obr-2, obr-4, ocam-1, ocr-3, octr-1, odc-1, odd-2, odr-10, odr-7, odr-8, oig-1, oig-2, oig-4, oig-5,
olrn-1, oops-1, orai-1, orc-1, orc-2, orc-5, osgn-1, osm-10, osm-11, osm-12, osm-9, osp-1, otpl-1, otpl-2, otpl-3, otpl-8, oxa-1, paa-1, pab-1, pabp-2, pad-1, pad-2, paf-1, pag-3, pah-1,
pak-2, pal-1, pals-14, pals-17, pals-19, pals-2, pals-23, pals-25, pals-29, pals-30, pals-32, pals-39, pals-6, pals-8, pam-1, paqr-1, paqr-2, paqr-3, par-1, par-2, par-3, par-5, par-6, parn-2, parp-1,
pars-1, pas-3, pas-4, pash-1, pat-12, pat-3, pat-4, pbo-1, pbo-5, pbs-1, pbs-3, pbs-6, pcca-1, pccb-1, pcdr-1, pck-3, pcp-1, pcp-5, pcrg-1, pcs-1, pcyt-2.2, pde-1, pde-12, pde-3, pde-4,
pdfr-1, pdhb-1, pdi-3, pdk-1, pdpr-1, pdzd-8, pef-1, pei-2, peli-1, perm-3, pes-23, pes-4, pes-5, pes-7, pes-8, pes-9, pezo-1, pfd-3, pfd-4, pfk-1.1, pfk-1.2, pfkb-1.2, pgal-1, pgam-5, pges-2,
pgm-1, pgm-2, pgp-10, pgp-11, pgp-12, pgp-14, pgp-3, pgp-6, pgph-2, pgph-3, pgrn-1, pha-1, phat-5, phb-2, phdh-1, phf-15, phf-31, phf-32, phf-33, phg-1, phkb-1, pho-1, pho-10, pho-11, pho-13,
pho-4, pho-6, pho-9, phy-4, phyh-1, picc-1, picd-1, pid-1, pid-2, pid-3, pid-4, pid-5, pif-1, pifk-1A, piga-1, pigc-1, pigk-1, pigl-1, pigm-1, pigo-1, pigs-1, pigv-1, pik-1, pin-2, pir-2,
pis-1, pisy-1, pitp-1, pitr-1, pitr-2, pitr-3, pitr-4, pitr-5, pkc-2, pkd-2, pkg-2, plc-1, plc-2, plc-3, plep-1, plg-1, plk-3, pll-1, plp-1, plpp-1.1, plpr-1, plrg-1, plst-1, plx-2, pmk-1,
pmp-1, pmp-5, pnc-1, pnp-1, pod-1, pold-1, pold-2, pole-2, polg-1, polh-1, polk-1, polq-1, poml-1, poml-3, pop-1, popl-7, ppcd-1, ppfr-1, ppfr-4, ppgn-1, pph-4.1, pph-7, ppk-3, ppm-1.A, ppm-1.D,
ppm-1.H, ppm-2, pps-1, pqe-1, pqm-1, pqn-13, pqn-15, pqn-2, pqn-20, pqn-22, pqn-24, pqn-36, pqn-37, pqn-39, pqn-41, pqn-51, pqn-57, pqn-62, pqn-63, pqn-65, pqn-74, pqn-76, pqn-78, pqn-79, pqn-8,
pqn-80, pqn-88, pqn-96, praf-3, prcc-1, prde-1, prdm-14, prdx-3, prdx-6, prel-3, prg-1, prhg-1, pri-2, prk-2, prmn-1, prmt-1, prmt-6, prmt-7, prmt-9, pro-1, pro-2, pro-3, prom-1, prp-17, prp-18,
prp-21, prp-31, prp-38, prp-4, prp-40, prx-1, prx-14, prx-5, pry-1, psme-3, psme-4, pssy-2, pst-2, pstk-1, ptb-1, ptc-2, ptc-3, ptl-1, ptp-1, ptp-3, ptp-8, ptr-14, ptr-15, ptr-16, ptr-2,
ptr-20, ptr-22, ptr-4, ptr-6, ptr-8, ptr-9, ptrg-1, ptrn-1, pud-1.1, pud-1.2, pud-2.1, pud-2.2, pud-3, puf-7, puf-8, pugs-11, pugs-3, pugs-8, pugs-9, pxmp-4, pxn-1, pygo-1, pyk-1, pzls-1, qdpr-1,
R01B10.2, R01B10.3, R01E6.2, R01H2.1, R01H2.4, R02C2.7, R02D3.8, R02D5.3, R02D5.8, R02D5.9, R02E4.2, R02E4.3, R02F11.10, R02F11.9, R02F2.6, R03D7.15, R03E9.2, R03G5.6, R03G8.1, R03G8.3, R03G8.4, R03H10.7, R04A9.7, R04B5.1, R04B5.11,
R04D3.2, R04D3.3, R04D3.4, R04E5.8, R04F11.5, R05A10.2, R05A10.3, R05A10.5, R05C11.4, R05D3.6, R05D3.8, R05D3.9, R05D7.1, R05D8.11, R05G6.9, R05G9.1, R05G9.5, R05H5.3, R05H5.4, R06A10.1, R06B9.5, R06C1.6, R06F6.8, R07A4.2, R07B7.2,
R07C12.1, R07C3.3, R07D5.2, R07E3.4, R07E3.6, R07E4.3, R07E4.5, R07E5.11, R07E5.17, R07E5.6, R08C7.1, R08C7.5, R08D7.4, R08D7.7, R08F11.7, R09A1.3, R09A8.1, R09A8.2, R09D1.12, R09E10.10, R09E10.8, R09E12.9, R09H10.2, R102.10, R102.3,
R102.4, R102.6, R102.8, R105.1, R106.5, R107.5, R107.9, R10D12.10, R10D12.13, R10D12.6, R10E4.6, R10E4.9, R10E8.1, R10F2.5, R10H10.7, R11.3, R119.1, R11A5.6, R11A8.1, R11D1.2, R11D1.4, R11E3.2, R11G1.2, R11G1.7, R12C12.5,
R12C12.6, R12C12.7, R12C12.8, R12E2.11, R12E2.14, R12E2.7, R12E2.8, R12G8.1, R13A1.1, R13A1.3, R13A5.7, R13D11.10, R13D11.3, R144.12, R144.19, R148.4, R151.8, R160.2, R160.4, R160.6, R166.3, R186.3, R74.7, R74.8, rab-1,
rab-10, rab-14, rab-19, rab-28, rab-3, rab-30, rab-33, rab-35, rab-5, rab-6.2, rab-7, rabi-1, rabr-1, rabr-2, rabs-5, rac-2, rad-50, rad-54.B, rad-54.L, rad-54.L2, ragc-1, ram-2, ran-1, ran-3, rap-1,
rap-2, rars-1, rars-2, rbg-2, rbg-3, rbm-12, rbm-26, rbm-28, rbm-3.1, rbm-3.2, rbm-34, rbm-39, rbm-7, rbx-1, rcan-1, rcat-1, rcor-1, rde-3, rde-4, rdl-1, rec-1, ref-1, rei-2, rep-1, repo-1,
reps-1, ret-1, rev-3, rfc-1, rfc-2, rfc-3, rfgp-2, rfip-1, rfip-2, rfl-1, rfp-1, rga-2, rga-4, rga-5, rgba-1, rgef-1, rgl-1, rgs-2, rgs-4, rha-1, rha-2, rhy-1, rib-2, ribo-1, ric-4,
ric-8, rict-1, ril-1, riok-3, rmh-2, rml-1, rml-3, rml-5, rnf-126, rnh-1.1, rnp-2, rnp-8, rnp-9, rnt-1, rocf-1, rod-1, rol-1, rol-6, rom-2, rom-4, romo-1, rotr-1, row-1, rpa-2, rpa-3,
rpac-19, rpap-3, rpb-11, rpb-12, rpb-3, rpb-4, rpb-7, rpc-1, rpc-2, rpi-2, rpia-1, rpl-10a, rpl-11.1, rpl-12, rpl-13, rpl-13A, rpl-17, rpl-22, rpl-23A.2, rpl-24, rpl-27, rpl-27A, rpl-28, rpl-29, rpl-3,
rpl-31, rpl-32, rpl-34, rpl-37.1, rpl-37.2, rpl-39, rpl-42, rpl-5, rpl-6, rpl-7, rpl-9, rplp-1, rplp-2.2, rpn-13, rpn-2, rpn-3, rpn-5, rpn-7, rpn-8, rpom-1, rps-10, rps-15A, rps-17, rps-19, rps-2,
rps-21, rps-23, rps-25, rps-26, rps-27, rps-27A, rps-28, rps-6, rps-7, rpsa-1, rpt-2, rpt-3, rrc-1, rrf-1, rrp-8, rsa-1, rsbp-1, rsd-2, rsd-6, rskd-1, rskn-2, rsl-24D1, rsp-1, rsp-2, rsp-3,
rsp-4, rsp-5, rsp-6, rsy-1, rtfo-1, ruvb-2, sac-2, sacm-1L, sacy-1, sam-10, sam-4, samt-1, sand-1, sart-3, sas-1, sas-4, sas-5, sas-6, sav-1, sax-1, sax-3, sax-7, sbp-1, sbt-1, scav-4
